Factor: BUR2 (Bur2p)
Species: Saccharomyces cerevisiae
Database: ChIP-Atlas target genes
Method: ChIP-seq peaks within 1 kb of the transcription start site, averaged over public experiments; at most 1,000 genes are listed

Genes ranked by mean peak score (237):
YNR077C, YLR162W, YLR161W, YLR159W, YLR156W, RRT15, YOL166W-A, GID8, GAT2, YHR219W, YFL068W, YER190C-B, YCR108C, YMR262W, TPS3, YML133C, YBL111C, YRF1-8, YRF1-5, YRF1-1, YLR462W, YEL075C, TDH3, YLR159C-A, YLR157C-C,
YLR156C-A, YLR154C-H, YHL049C, YER189W, YCL042W, PDI1, GLK1, CCW12, AHP1, YBL112C, YFL067W, SED1, YPR202W, YFL064C, YPR158W-A, YOR142W-B, YOR142W-A, YOL103W-A, YMR051C, YMR050C, YML045W-A, YLR256W-A, YGR161C-C, YGR038C-A, YER160C,
YER159C-A, YDR316W-A, YDR098C-A, YBR012W-A, MCM1, IOC4, SSA2, ERD2, YLR108C, YBR072C-A, RDH54, HSP26, HSP12, YBL113C, YHR173C, ENO2, ENO1, NAB2, GPG1, GPD1, SSA4, YGR161C-D, YDR261C-D, RPA14, ENT5,
CPR1, YPR158C-C, YPR137C-B, YPR137C-A, YPL257W-A, YML040W, YLR410W-B, YLR410W-A, YLR227W-A, YLR157C-A, YJR028W, YJR026W, YGR161W-B, YFL002W-A, YER137C-A, YDR365W-B, YDR365W-A, YDR262W, YDR261C-C, YDR034C-D, YDR034C-C, YCL019W, YAR010C, MSS11, AIM17,
YGR038C-B, YDR098C-B, CDC19, YPL257W-B, YOL103W-B, YML039W, YLR157C-B, YJR027W, YGR027W-A, YER138W-A, YER138C, FBA1, BLI1, YLR227W-B, YRF1-7, YRF1-6, YRF1-3, YPR158W-B, YML045W, YDR316W-B, YNL284C-B, YNL284C-A, SNF5, MBF1, BUD7,
APM3, YBR196C-B, YBR196C-A, SSA1, PGI1, EFB1, CPP1, MNN2, PGK1, ADP1, GPM1, YMR317W, YBR012W-B, RIT1, RAS2, PHO23, PDC1, YNL054W-A, YDL218W, YOR192C-A, YDR261W-A, YDR210W-A, HSP104, RPL9A, SUP35,
HSP42, CUP1-2, CUP1-1, TEF2, TEF1, SSE1, YJR029W, YGR027W-B, NCE102, HSP82, GID7, YPR158C-D, NHX1, GUK1, UTH1, YNL054W-B, POR1, RPL10, FMP25, BUD20, YDJ1, SPI1, MHF1, ESF1, ADH1,
PRP46, HSP150, YOR192C-B, YDR210W-B, IXR1, NDJ1, CTR2, YGR161W-A, YFL002W-B, YCL020W, PEX27, VIR1, PNC1, OCH1, CPR6, CDC123, HSC82, BTN2, YAH1, PRY2, UTR5, TDH2, MTC7, MCM3, HYP2,
FLO10, YOX1, TSA1, CIT2, SRL1, YMR046C, YMR045C, YML100W-A, YBL005W-B, YBL005W-A, TSL1, CUE4, YAL037C-A, SPO19, RPL5, YLR154C-G, TPS2, TPS1, PTC4, MUD1, TDA7, FUM1, CTR1, PHO5, TIR4,
CMK2, YAL065C, YAL064W-B, TDA8, TAD2, KAR2, TAR1, UBI4, RUB1, RPS27A, YNL134C, FPR1
